GO term: ovarian follicle development
Species: Macaca mulatta
Database: Gene Ontology annotations
Description: The process whose specific outcome is the progression of the ovarian follicle over time, from its formation to the mature structure.
Identifier: GO:0001541
Parent terms: is a animal gross anatomical part developmental process; part of female gonad development
Child terms with annotated genes: preantral ovarian follicle growth (1); antral ovarian follicle growth (4); follicle-stimulating hormone signaling pathway (3)
Aspect: biological process
Evidence codes: IBA biological aspect of ancestor; IEA electronic annotation; ISS sequence or structural similarity

Genes annotated directly (1):
- SOD1 (superoxide dismutase 1): involved in, ISS

Genes annotated directly: involved in, IEA (14):
- INHBA (inhibin subunit beta A)
- CEBPB (CCAAT enhancer binding protein beta)
- EIF2B2 (eukaryotic translation initiation factor 2B subunit beta)
- ZNF830 (zinc finger protein 830)
- LSM14B (LSM family member 14B)
- AMH (anti-Mullerian hormone)
- NPR2 (natriuretic peptide receptor 2)
- NPPC (natriuretic peptide C)
- KIT (KIT proto-oncogene, receptor tyrosine kinase)
- FOXL2 (forkhead box L2)
- CYP19A1 (cytochrome P450 family 19 subfamily A member 1)
- AKAP8 (A-kinase anchoring protein 8)
- EIF2B5 (eukaryotic translation initiation factor 2B subunit epsilon)
- EIF2B4 (eukaryotic translation initiation factor 2B subunit delta)

Genes annotated directly: involved in, IBA (5):
CGB8, FSHB, LHB, LHCGR, LOC114674119

Further genes annotated to more specific terms (4):
- BMPR1B (bone morphogenetic protein receptor type 1B)
- FSHR (follicle stimulating hormone receptor)
- SLIT3 (slit guidance ligand 3)
- TNFAIP6 (TNF alpha induced protein 6)
